microtubule plus end polymerase activity
Candida albicans SC5314, Gene Ontology annotations

Catalysis of the transfer of tubulin dimers to the plus end of a microtubule. The reaction is reversible depending on the availability of dimers.

Identifier: GO:0061863
Parent terms: is a transferase activity; is a catalytic activity, acting on a protein
Aspect: molecular function
Evidence codes: IPI physical interaction

Genes annotated directly (1):
- STU2: enables, IPI PMID:39757296
